Organism: Homo sapiens
Source: Harmonizome dataset GO Biological Process Annotations 2023
Set type: biological process
Association: gene-biological process associations from curated gene annotations
Measurement: association by literature curation

Genes (24):
SMAD4, HAND2, NOTCH1, IL6ST, EDN1, AGT, ROCK1, NR4A3, LMCD1, CAMK2D, P2RX4, GLRX3, MTPN, MLIP, BMP10, SLC9A1, MEF2A, PDE9A, RGS2, CAV3, PARP1, PRKCA, IGF1, ROCK2

Set: regulation of cardiac muscle hypertrophy
Any process that modulates the rate, frequency or extent of the enlargement or overgrowth of all or part of the heart due to an increase in size (not length) of individual cardiac muscle fibers, without cell division. (Gene Ontology, GO_0010611)
Link: http://amigo.geneontology.org/amigo/term/GO_0010611
